# ZNF85 (zinc finger protein 85)

Organism: Homo sapiens
Source: ChEA3 tissue library, hematopoietic
Content: genes co-expressed with the factor in samples of this tissue

Co-expressed genes (300):
RP13-254B10.1, RP11-97O12.3, CYCSP32, RPL39P, GALR3, RP11-408I18.9, RP11-393I2.2, ZAN, OR7E154P, BRD7P1, CRB1, RPS7P9, NPAP1, RP11-738O11.12, AC005609.2, ENPP7P13, KRTAP19-7, OR5B3, CORO7-PAM16, DYNLL1P5, DEFB128, HMGB1P30, RP11-864G5.7, PTCD2P1, BNIP3P22,
RP11-734C14.2, PALS1, RP11-213L8.1, PRAMEF13, GPR119, SAPCD2P1, EXD3, OR5M5P, ATP5MC1P6, ELOBP4, RP1-290F12.3, SUMO2P17, PIGCP2, OR8B8, RP11-24M17.5, RP4-597N16.1, MRPL45P1, RP11-344N17.13, ATP5MFP1, JAG1, KGD4, RP11-651H2.1, AL022344.2, OR8B9P, AGAP14P,
GABRA6, HNRNPCL4, SEC14L5, AC124944.4, UTP14C, SPINK8, YBEY, RABL2A, AP000936.5, RP9P, ATP5MGP4, GS1-21A4.2, RP1-127L4.10, HSPE1P10, MTCO1P23, SV2C, ZNF587P1, AKIRIN2P1, CTC-360J11.6, SLC13A3, RP11-301A5.2, OR7E157P, RP11-693J15.3, AF186192.5, UBE2HP1,
RP11-767C6.1, MTCO2P23, CCNQP3, FEM1AP3, TERF2, RP11-43P8.2, FOXH1, TRMT112P7, RP11-561C5.4, RP11-65N13.6, OSER1, CTB-113I20.1, UMPS, NAPEPLD, KRT8P29, RP11-375D13.1, TLL2, AC013399.3, SPIN4, RP11-2C24.5, SLC1A6, YWHABP2, RP1-99E18.2, NPHP3, DIAPH3,
RP11-510I6.3, RP11-38O23.3, PMCHL1, RP11-313I2.7, MTND4P20, ZNF221, DCLK3, MAS1, EIF4A3P1, CTBP2P2, TIPE1, WNT2B, SH2D3A, USP28, OR8A2P, OVOS2P, CEP76, CYP4B1, PLA2G4C, RP11-281B1.2, CHRND, PAAF1, KBTBD12, SSTR2, TYRO3,
OR5AC4P, ACSM5, RP11-59O2.1, MCMDC2, ALDH7A1, CHRNB4, FLVCR1, CTD-2356P16.6, CTD-2410N18.1, OLA1P3, FBXO27, NIPAL1, HNRNPA1P41, SLC7A9, RP11-260N14.1, UBQLN4P1, PDE4C, GS1-54N10.1, CTD-2011G17.1, GGT6, MOBP, SCIN, TFAP4, SNX11, U82695.5,
TTC16, RP11-209M4.1, RPS2P32, EEF1A1P30, CCDC40, ZNF850, C3orf70, TAAR2, RP11-24H1.1, ABT1P1, TRAIP, FRMPD1, PLA2G4D, CHST6, DRAXIN, RP11-382D8.5, AGMAT, SLC29A4, HNRNPA1L3, AKR1D1, ZNF382, HAP1, CFAP418, TMEM130, DENND2C,
PLPP2, TCF23, AL365202.1, ODAPH, DNAAF4, ALOX12P2, CX3CL1, XPNPEP3, AC093616.4, AC138645.1, MOGAT3, NME8, RPS3AP5, AL353898.1, ZNG1B, ACOX1, LYRM7, OR52H1, ADAMTSL5, RP5-961K14.2, DNAL1, RP11-572P18.1, HERC2P8, SULT2A1, RP11-296C13.1,
RP11-380N8.6, KCTD19, RP11-175B9.2, RNF207, TSLIG3C, CEP83, TRBV6-8, HERC2P5, CFAP221, RP3-357I16.1, GALR1, KCNJ5, SLC25A16, CA5A, MITD1, ZCCHC3, PHB1P8, HMCN2, PMS2P10, Z97634.3, RPL3P1, RPS3AP26, AC079987.2, PRELID3A, ANKS3,
TERB2, DCC, CTC-543D15.1, SAMD5, RPL7P6, HAMP, ISCA1P3, TRMT44, LRRC36, GTF2IP7, CLIP4, HNRNPA1P23, ZNF843, PDCL3P5, RP1-296G17.3, EFCAB12, RPL21P28, THAP5P1, RPL21P120, UBE2WP1, AMER3, RP11-86K22.1, RP11-51O6.1, ADAM29, AC007679.1,
DISP2, KCNA7, GLB1L3, P2RX5-TAX1BP3, SCML4, ASGR1, AC105052.1, GLOD4, TGIF2, FER1L4, SLC28A2, PIWIL2, CTD-2192J16.15, FAM151B, ZNF563, NPFFR1, CTD-2521M24.13, RP11-734J24.1, ZFP14, ESR2, DNAI4, HOGA1, C2orf92, UBOX5, ZG16,
PFKM, AL596220.1, ASB18, KDSR, EEF1B2P6, CCDC74A, IYD, RIMBP3B, KIR3DX1, GPR83, KRT18P51, SLC51A, PTPN4, APOC1P1, RP11-726G1.1, RPL7P9, RP11-453O22.1, USHBP1, CFAP74, WDR93, CPT1C, OR8B4, HMGB3P18, KSR2, RP11-231P20.2
